Organism: Arabidopsis thaliana
Source: AGRIS AtRegNet (part 1 of 5)

DAP-seq targets, PMID 27203113 (12854):
AT3G01240, AT4G03440, MIF1, PAP26, AT5G40690, AT5G35116, AT4G30880, TSL, AT3G31910, AT1G54820, AT4G32420, SEC8, MEF19, AT4G12930, AT1G47655, AT1G43860, DRT111, AT3G14520, AT1G21470, AT2G15780, PKDM7D, AT2G16210, AT5G21950, GLR2.6, TCX2,
AT1G34470, CKX4, AT3G45250, AT3G13930, AT3G47480, AT3G62200, AT4G12410, SCL33, AKR4C8, AT2G41225, NPGR1, AT5G55650, FMO, AT3G55020, AT1G33760, AT1G73200, AT3G52630, AT4G08874, AT3G49190, AT1G72950, AT3G62330, CAX1, AGL20, COL2, AT3G19200,
ACI1, DIN2, CAL, AT3G54080, AGL31, AT5G16090, AT2G34123, HOL1, LAC3, AT1G57780, IIL1, AT5G15670, AT1G28770, AT2G12670, RLP13, AT2G48100, SNL6, SCRL26, AT1G72890, AT5G37476, AT4G03827, AT2G04820, MYC4, AT3G44093, AT2G22805,
NF-YA2, GRF4, AGG3, LCR23, AT2G15760, GOX2, ALMT1, AT1G14518, AT3G18560, AT5G27889, ARK3, AT5G27900, AT5G40640, AT1G13605, KP1, AT2G25670, AT2G06912, ATSTE14B, AT1G65690, AT3G24690, AT5G03590, AT4G06556, AT3G27030, AO1, AT2G16900,
ARF20, AT5G07475, STIPL1, AT1G43785, AT1G07200, TBL9, AT2G10670, FAD6, NUDT18, AT2G18630, ARA-2, AT2G17350, AT3G28780, NdhM, GPAT9, AT5G35601, AT3G54366, AT1G33370, AT3G44230, AT1G20120, AT4G19970, AT2G28590, CTEXP, AT1G63580, AT5G50010,
ST4A, TWN2, AT1G54445, AT5G27603, AT4G19200, AT2G44581, AT5G18550, GR1, AT5G23212, SEH, AT1G76910, HCF152, DFL1, AT3G11370, AT3G54740, SHT, AT1G77655, AT1G25520, AT2G14080, HCD1, MYB86, emb2734, TPR5, AT1G68810, AT4G18320,
KUP6, PUB49, AT1G59880, BPA1, AT4G27415, AT5G33380, AT1G14755, AT3G11830, AT1G34250, AT5G48470, AT1G20300, AT1G60783, AT2G40860, AT3G09540, AT3G42540, AT4G02170, AT2G41640, AT3G13600, BGLU16, BRL3, AT2G06910, AT3G56540, PAO4, MPK10, AT3G47070,
SHL1, AT4G16540, AT5G49120, RHA1A, AT5G47445, PGL2, APK2A, AT1G44820, AT3G05470, FUM2, AT3G62430, AT2G43600, AT5G58110, AT3G45740, AT4G36197, BGLU5, BT4, AT4G02715, MIR157d, TGG2, AT5G06180, AT2G19796, AT2G15150, AT3G32394, AT4G27450,
AT2G30615, AT5G28500, PS2, AT1G20720, AT1G26490, AT1G19840, GL3, LCR40, NIT2, AT3G47875, AT1G10390, LAC17, RGLG2, AT4G28430, MAP1D, ECT1, AT1G11362, AT1G66180, AT2G13090, GTA2, AT5G04320, TPS2, MSRB6, CHR4, BI1,
AT2G11640, AT4G17780, ACS, AT1G20690, CRK36, AT3G23310, AT5G23430, RLP40, AT1G05970, AT2G05410, AT5G18230, AT1G25260, AT4G00990, CYP86A1, AT1G48280, BBX14, RR17, AT3G08530, AT1G04645, AT5G21090, AT1G78170, RGF3, NUA, WRKY17, TT16,
AT2G46810, AT5G53592, AT5G26810, AT59, AT5G47050, AT5G23027, AT5G12043, AT1G76570, AT3G22180, PC1, LOV1, AT1G21065, AT5G39870, AT1G24000, AT2G32600, AT4G18425, AT3G26561, AT2G19360, AT5G11460, CYP94B2, AT4G19730, AT3G51057, PGM2, PHO1;H1, AT4G18930,
AT3G30280, AT2G29210, AT2G10650, SIAR1, CXXS2, AT3G29634, AT1G20530, AT1G43415, AT2G05050, AT3G43730, AT4G29920, LCR13, AT5G24100, AT2G21440, BAM2, NAC025, SPX3, 4CL5, AT4G34810, AT4G32970, AT3G23420, AT1G44835, AT5G38010, AT5G25170, AT3G46400,
AT5G46840, MIR167a, AT5G37010, MAT3, AT1G33880, PHT4;3, AT5G06265, AT5G59930, AT1G60480, TRFL2, AT1G56620, AT1G65570, AT1G52370, AT1G60690, AT1G08270, AT5G28886, AT5G10920, AT1G67420, AT5G45470, AT5G44840, AT1G73602, AT4G06565, AT3G46910, AT2G13150, PRMT1A,
CARA, AT1G06265, AT5G49400, AT2G07580, HR1, ELO3, AT3G45420, AT1G21920, AT4G04404, ABCI16, AT3G30510, TIP2, AT1G51270, AT5G01030, AT1G67690, AT4G08134, AT5G09890, AT5G25400, AT5G41755, AT1G22680, CSY1, AT3G10470, AT1G44920, AT1G03230, FBS1,
AT1G61480, IMPA-6, SADHU5-2, AT2G25690, RIK, RDUF2, CHX3, AT5G63620, AT1G26450, AT2G07740, PIP5K3, AT3G44704, ATSK12, EMB976, RD22, AT4G24780, AT5G60570, AT1G62870, WRKY70, AT1G44160, G3Pp1, AT1G57670, AT2G05760, AOR, MSRB8,
AT1G49180, AT3G52250, AT5G28180, AT5G14495, AT3G44020, AT2G41170, AT5G55770, FLP1, AT2G13770, AT3G42980, AT2G02210, AT2G19385, AT4G18250, AT3G46990, AT5G19250, AT3G03500, AT4G08395, AT4G11405, AT2G47880, AT2G15850, AT1G77960, CIPK1, AT2G37195, MUB5, AT5G42677,
MT2A, IGPD, AT1G63057, AT4G26650, AT1G27210, AT5G57300, AT1G47830, AT1G30320, RAP2.9, AT4G34770, PLC2, AT2G41910, AT5G50450, AT1G58050, MEE29, AT2G21385, AT4G26670, AT5G63350, AT4G08580, BRS1, WRKY55, AT2G44340, AT4G19430, AT2G26240, AT4G17650,
AT5G62950, WOX11, AT1G67875, AT1G72500, PUP2, AT1G51870, AT2G41231, AT3G60670, SRS4, AT1G43290, AT3G20610, AT5G27280, AT1G35181, XGD1, CRK11, AT5G11240, ENDO2, AT3G02300, EXO70H7, TRA2, AT1G04171, AT5G56460, AT4G37608, LRP1, AT1G35183,
MIR171c, AT4G16560, AT2G14850, AT2G41770, AT5G35610, AT1G37015, AT5G25240, SEC6, AT1G33440, AT1G77840, GLP4, CP1, RIPK, AT5G10504, SERK5, AT2G32450, AT5G12260, AT1G05430, GLU2, AT5G61520, AT1G77600, AT4G17850, AT5G48970, GSA2, ZW18,
AT5G50140, AT5G37940, AT5G62750, AT1G02816, AT2G27720, BRC1, AT3G52955, ACP1, AT3G24506, IAA15, AT2G01780, AT2G25190, AT1G53440, AT1G47813, SUMO1, AT1G52590, NPU, AT5G27895, AT4G19220, AT5G59940, ORP4B, AT5G06730, MYB80, AT5G10400, MBR2,
AT4G02850, AT4G17900, AT2G01023, NCED9, IKU1, AT2G30740, GATL2, MYB1, AT5G44260, PEX5, AT5G12270, NP1, AT2G21300, AT5G03640, AT5G44580, WDL1, AT5G02650, AT1G10890, AT2G16420, AT5G24600, AT2G40510, MEE62, AT5G59130, AT3G46310, AT1G38149,
AT2G03958, AT5G06750, SKL1, GSTF12, ABIL1, AT5G18450, AT1G67390, AT2G16881, AT5G45690, AT2G28810, MAP18, AT1G18460, AT2G23321, PLT2, AHL18, DEG14, GRIK1, AT5G33406, RFC3, MBP2, CML23, AT4G10060, AT3G32910, AT2G26511, MIR401,
WIH1, AT4G17990, AT5G14160, FRO5, ZFP6, ATJ6, AT4G08420, LTP4, AT2G25450, CID9, AT2G41930, AT5G28935, AT1G10865, AT1G22140, AT1G11700, MYB94, AT2G19460, AT3G16930, AT4G15430, AT3G45070, AT1G10340, AT2G16200, OPT4, ATLIG4, AT2G22088,
MIR414, AT1G33430, AT3G04930, AT1G52905, WRKY48, AT5G45480, AT1G51240, AT3G44710, AT2G43261, AT3G13590, PYR1, AT4G06499, OVA1, AT2G13975, AT1G36630, NAC096, AT1G75590, AT5G62720, SUS4, CMT2, AT1G26750, AT2G20080, NCRK, AT2G19893, AT2G44925,
AT2G24020, HEMA3, AT5G39430, AT1G20180, AT4G00160, AT3G62336, AT3G29037, AT3G31510, KOR2, AOC2, AT5G42640, AT5G49600, AT5G43260, AGP31, AT5G41980, AT4G17920, XLG3, ING2, SAG20, AT4G08450, PDE331, AT5G20170, AT2G44430, AT2G19340, LLG3,
ATA1, iqd21, CPK16, AT4G07670, AT2G40600, AT3G19030, GAPB, AT1G77610, AT2G14310, WPP1, AT1G49800, AT1G14950, AT5G28310, AT3G13900, ABCC12, AT4G08264, CAD6, AT1G57790, OCP3, AT1G13470, AT5G59210, GPX2, AT3G30216, AT4G14260, LTPG2,
AT5G17280, AT1G33020, AT4G13450, AT4G15860, AT1G09050, AT5G24880, CRP4, AT1G19880, AT5G25210, HAT14, AT5G10625, AT3G42870, AT1G74640, SK1, AT1G31940, PEX3, AT4G08056, AT1G64618, HR2, APRR2, AT5G28894, AT4G11100, FDM4, GAUT14, AT1G16790,
AT1G55615, AT2G10940, AT4G36105, AFO, AT5G62210, AT1G11730, AT4G14301, AT2G35580, AT3G03405, AT2G20210, AT4G20250, LATE, AT5G22530, AT5G43403, AT2G22425, AT3G53930, SIP1;2, AT5G53420, LOH2, AT4G22940, AT5G58880, AT3G10930, GOX3, AT3G49645, AT1G29810,
AT1G64710, AT2G13145, USPL1, AT5G63690, ASD2, AT1G58643, AT5G01320, ATXR5, AT4G11845, AT3G46140, DOGT1, AT1G29550, AST56, AT3G25815, AT4G05030, GATL5, NAC2, AT5G08420, COX6B, RECQ4B, ELI3-1, AT5G35805, AT4G11160, AT3G29000, AATP1,
ACA10, AT3G21340, AT3G13662, AT4G06549, AT2G12330, GRL, AT5G07310, SCRL6, GDPD3, FUT10, AT5G55856, PIRL2, AT4G10695, SGF29a, AT3G24542, AT3G52345, APTX, AT2G40270, AT3G27540, TAO1, AT4G04630, AT5G15815, MCA2, MSP2, AT4G03723,
ACA6, AT2G45126, AT1G51000, AT5G39240, LACS1, SEP3, AT1G69980, AT3G25880, DSK2, CYP81D6, AT1G67148, AT3G10860, AT5G11360, AT1G34510, AT3G07250, AT5G07980, AT2G05160, TRM23, FRI, AT1G61100, AT1G48325, AT5G43100, AT3G20160, PDF1.3, AT2G22120,
AT2G02780, ABCG41, UPS5, SMO1-1, WNK1, RTFL18, AT4G06636, FLA5, AT5G22810, AT1G20967, CYCP4;1, AT1G12010, AT2G10960, EICBP.B, RER1B, AT5G62110, AT3G43250, AT5G17820, AT1G63820, CCP2, AT3G12320, VPS24.1, AT5G35570, NPH3, AT1G49050,
AT1G76600, NAC047, KEU, AT1G42377, AT1G51805, AT5G42680, AT3G09830, AT4G23271, AT1G56660, AT3G13820, AT3G45720, TL29, AT2G36350, AT5G07630, AT1G11740, AT2G35090, AT3G29280, ABF2, AT1G33450, UCN, bZIP44, AT3G49930, IAA29, MIR2111a, AT3G42090,
ARF4, AT2G44760, ARGOS, NADP-ME2, AT1G57720, CALS5, TSF, AT4G22370, CYP705A13, EDA34, AT1G71828, ABCC2, AT5G59790, AT2G34315, ORC1A, AT5G38490, AT3G14172, GC2, TRM7, AT1G53660, CESA5, MEE11, AT4G23420, AT3G62120, AT5G63260,
AT1G01810, KCO5, MYB87, AT2G16835, AT2G04760, AT4G35870, QQS, BZIP60, U2.2, J8, AT1G03365, RGA1, AT5G55960, AT5G42690, AT1G05910, AT3G17340, AT5G04480, CPK1, AT5G40605, AT5G44410, AT3G03700, AT4G14290, AT5G33200, EMB1444, PCK2,
HMT3, AT2G17050, AT1G34220, TPI, SDG21, AT4G10613, PKR2, AT1G42350, AT1G22810, RAP2.2, AT4G22730, AT5G28773, SEC3A, AT2G05150, AT2G22060, PSRP5, G6PD1, UMAMIT15, AT1G11360, EMB2768, AACT1, AT2G10256, AT4G13992, AT2G06562, AT1G74840,
AT2G14878, WIT2, AT4G24610, CYP71B4, FAB1C, AT4G31330, AT1G31983, AT3G53342, AT5G19172, AT1G11030, AT3G45525, AT5G18750, AT1G61970, AT5G18500, AT5G23350, AT3G22550, AT5G48860, AT5G47950, AT2G44040, AT4G07810, AT3G48237, SHB, DAR7, STI, AT3G29620,
AT1G36200, PME3, eEF-1Bb1, AT1G47705, AT5G17110, KNAT3, GH9B13, AT5G59000, AT1G78060, AT5G32460, AT5G56160, MIR172a, AT4G28564, AT5G40880, AT3G56780, WRKY15, AT4G16630, AT1G20280, ACA1, AT2G24330, AT4G24973, AT5G49040, ABI2, AT5G41750, CDPK6,
AT4G37210, AT5G15340, AT2G21640, AT1G44830, NF-YA8, ADAP, AT1G63100, RBX1, RIP2, CNGC14, AT1G30845, MO1, AT2G32795, CYP71A24, AT1G12672, NEK3, CLE4, AT2G27560, ESB1, AT3G49220, AT5G35970, AT4G12060, AT1G05710, FAR6, AT1G44707,
AT5G59610, AT1G30390, AT3G03210, AT3G05345, AT3G42148, AT2G11165, AT1G26730, AT2G30380, AT5G52330, AT1G17970, AT3G56370, IQD26, AT2G30460, AT1G74360, AT3G03270, AT1G37120, MIR171a, AT4G20230, AT2G05230, PER64, AT4G16040, WRKY6, MYB58, AT4G05270, AT3G33555,
GSTU27, AT3G44980, NFD5, AT5G37250, AT1G44760, AT1G63600, NUC, CBL2, BSMT1, AT1G24145, AT5G49280, AT1G72540, AT1G72141, AT1G64820, AT4G03823, AT1G76878, RLP22, SINAT2, AT5G45275, AT4G03926, BLT, AT1G47930, AT4G23030, HIR1, AT1G72190,
AT1G49360, LCR58, AT4G09760, GAUT10, CBL9, AT4G18280, AT1G31490, AT1G56612, AT3G44705, AT5G45230, AT2G07170, AT3G42798, RABA1c, CLE5, AT4G05230, AT2G28220, CAND1, PMSR3, AT3G43610, AT1G60370, ERD3, NPG1, AT3G42740, AT3G09450, AT5G67120,
AT4G13442, CID11, AT1G45230, AT1G11520, AT5G32470, AT5G53940, AT1G17430, AT1G66440, SPC98, VHA-A3, XND1, AT4G24140, ETR1, AT2G36970, AT1G26160, PFT1, SRF8, AT1G47790, KUP11, AT5G48560, AT4G26410, GLIP2, RAC3, REV3, AT5G62360,
AT3G53050, ACO1, AT2G44670, AT5G43745, G3Pp2, AT1G34350, AT1G03720, SYTA, ATS3, AT5G23970, AT5G55860, PERK8, ILP1, AT5G25960, STP14, AT5G22490, CNGC18, LRL1, AT3G18050, GLTP2, AT1G57530, AT2G02515, CRF2, TTN8, UGT78D1,
AT5G28892, AT5G28000, GPT1, AT1G62333, AT1G17340, FKBP13, AT4G36610, AT5G22310, BGLU6, AT3G18350, AT2G34310, AT1G34590, CLE10, AT2G13890, AT5G60380, MAA3, AT5G60990, AT3G22060, MAKR3, NAC062, AT3G62550, MES9, AT5G50350, AT5G60370, ABCG7,
AT1G32385, MYB121, AT1G31730, AT5G16610, SESA4, AT2G24280, AT1G36690, XTH4, AT2G12500, AT2G38090, AT1G18490, NHX1, HDG11, AT5G46417, BSK4, AT1G66890, AT2G30060, AT1G55270, AT5G37840, AT5G14880, AT1G44414, ATLP-1, NRB4, AT3G22104, AT1G60890,
AT1G24030, AT1G07650, SERK2, AT5G60530, AT3G56140, AT5G10150, AT1G34340, AT5G06630, AT5G37230, AT5G28295, AT1G08180, AT2G36950, AT3G58200, AT3G02630, AT3G25280, HLS1, YSL6, BLH5, LAS, HIK, AT5G18420, AT2G45230, AT2G39640, AT5G07230, AT3G51070,
CPT, RR13, PUP8, AT1G28100, AT2G13910, AT5G57410, GATL3, BIG, JAZ6, MYB73, AT2G07720, HEMA1, AT3G15810, AT3G57200, AT4G10500, AT3G44510, AT5G42410, AT4G16451, AT5G47440, AT5G42250, AT1G68710, FD, AT5G35066, AT3G03430, ROPGEF1,
AT4G32285, AT3G18362, AT2G03490, AT1G44080, BSL3, AT1G61930, AT3G63020, AT3G29784, CINV1, AT1G63055, AT2G41670, AT3G28925, AT3G44130, AT2G05801, AT5G20440, AT1G21738, AT2G26120, AT3G22160, AT1G28250, AT1G32280, AT1G10652, AT1G30890, LCR83, AT2G04750, AT2G24580,
HB22, AT3G57790, AT2G11110, MYB111, AT1G25300, RABG3d, PBA1, GLIP1, AT2G10605, AT1G20640, AT4G07800, AT1G65200, AT2G37440, ROT4, AT4G32460, GrxC5, SUT4, AT3G55720, NAC103, AT2G46250, AT2G21680, AT5G28897, AT1G36130, AT5G17725, AT5G05710,
AT3G10440, AT5G01390, AT5G42565, AT3G21338, AT1G66475, AT1G42270, AT1G15740, LEC2, EXO70E2, AT1G10850, GLA1, AT4G36860, TBL34, NPC4, AT3G27809, ACX1, AT3G59680, CLPB4, AT1G75480, AT5G46780, AT1G77750, AT3G48209, SUVH2, WNK7, AT5G46960,
PGL1, AT3G11300, MIR156a, AT1G04445, AAS, ENODL16, AT5G40860, AT4G32030, AT1G61350, AT3G33131, AT5G66820, CYP96A10, PPC4, AT3G25960, TIC40, AT2G35170, RIC4, CYP78A5, ATCHX1, AT1G27560, MCM5, AT5G12060, AT2G34300, AT4G11655, AT5G14580,
XTH8, AT1G19320, AT2G33320, AT4G06548, SEC15A, AT3G48745, PUX3, GH3.17, EMB25, ARF17, AT5G28885, AT5G24430, AT4G22860, NF-YA10, AT3G29140, ARLA1C, ABCG31, APT4, PME2, AT5G41420, AT3G58410, AT1G12470, ABI1, CSLB02, AT5G52050,
HCF208, AT2G01560, PPR596, AT1G59660, GAMMA-TIP, SCPL19, AT5G57970, AT3G63003, AT1G50603, AT4G02180, AT2G22200, AT5G22620, CPZ, AT3G13432, AT3G30560, AT2G05910, PAB3, AT1G70650, ERF1, AT4G32360, AT3G52520, AT1G21280, AT2G47250, AT4G21700, ICL,
AT3G11600, AT1G42705, AT3G04855, AT1G65150, DUR, AT5G47160, AT5G48340, BOP1, WRKY39, RALFL10, MIR164b, AT4G08107, SEN1, BZIP27, AT5G33315, PAP11, AT4G25300, AT3G25680, AT4G07862, TEM1, COV1, AT3G53140, LCR59, AT2G29220, AT5G32440,
AT4G29520, AT1G15030, AT1G68360, AT3G07540, RECQL2, AT4G01595, AT2G40745, AT1G19060, AT4G39300, AT5G19315, AT4G28940, ABCG25, RKL1, GIS, MIR166a, AT4G10700, PPT1, AT1G35560, AT1G62181, AT1G24230, AT5G28600, AT5G63460, AT4G17270, AT3G61260, BCE2,
MFDX2, AT1G67750, NUB1, AT5G44894, AT3G11591, AT4G04155, STP1, RKF2, CRTISO, AT5G65166, AT1G63750, AT2G20110, AT5G13340, AT4G18580, TET14, FRA8, U2AF35B, NAC028, FIE, AT4G20190, HGL1, MINE1, AT1G54905, AT1G08120, UNE15,
RUG1, AT4G06642, AT4G12850, DJ1F, EXGT-A3, CDS2, iqd2, AT1G79245, RGXT1, EDA21, AT5G28605, SFH3, AT1G70250, AT1G32337, PMR5, AT5G29295, LYK4, AT1G64235, CRF12, NINJA, AT2G42140, AT1G29475, AT2G28690, HPY2, SHP1,
AT5G35070, AT1G23350, AT5G07420, AT3G58630, TRM17, SRO4, AT1G12120, MYB22, AT3G42721, ATPMEPCRD, MAP65-1, AT1G51330, AT1G72030, AT2G43300, AT2G36402, AT3G52535, AT1G53543, AT1G50732, ckl4, AT5G20670, MSI2, AT5G15010, cwINV4, AT2G17280, AT5G20810,
AT4G34540, AT3G46080, AT1G33790, AT3G46420, AT3G57470, AT3G27555, ATK1, AT5G34868, AT1G44641, AT5G07940, AT1G56230, AT3G42620, AT2G12325, AT3G03726, HXK3, AT4G26290, AT1G53180, WRKY72, AT1G48330, AT2G22795, AT5G60930, EXT3, AT1G36763, ATL43, CLE25,
CYP705A20, CYP98A8, EML2, ABCA8, CSLB04, AT2G07880, AT2G11400, AT5G05030, MOR1, AT4G32620, AT5G48310, emb2726, TRM21, MAPKKK15, AT3G55570, CYP72A9, SCRL21, UVH3, AT2G25500, bZIP5, PIE1, NAC038, GCN2, AT4G29950, DEG11,
AGL102, AT2G25270, AT1G42699, AT1G33950, ALY2, AGK2, PYE, AT1G03280, NIT3, AT4G38950, AT2G04041, CWINV2, AT5G64395, EXO70D2, OASC, AT2G25650, AT5G28060, AT4G06483, GLR2.7, AT5G62890, AT1G03390, AT3G31980, GA20OX4, AT3G50022, AT5G25640,
PRP1, AT3G22540, CHR5, SQP2, AT5G15050, AT3G45810, AT2G30020, GPX6, DPBF2, AT2G31670, AT1G09730, AT4G12870, AT5G24165, AT3G20170, AT5G35605, G2484-1, AT5G46875, MSRB7, AT3G11280, AT2G35208, AT3G44820, AT5G53410, AT5G43420, AT4G08035, MAD1,
NF-YC3, AT1G71840, AIG1, AT2G14843, AT1G28260, AT3G05858, AT4G03811, AT1G10640, AT2G21080, AT1G29670, CLE13, AT2G31790, AT1G73940, AT5G07260, MYB63, THFS, AT5G24870, AT5G49665, AT5G14230, ECA2, AT3G32305, AT3G23633, RHON1, PP2-B14, ERF4,
CKX5, UBC31, AT2G07300, RS41, AT5G42700, AT3G43990, AT1G11470, AT4G30540, AT1G69100, AT3G14820, AT1G31530, AT3G61280, AT5G35195, GSTF6, CRK41, RLK1, WRKY14, AT2G11345, AT5G59770, HOL2, MEE51, AT4G27130, AT3G32445, AT1G67900, AT2G40360,
AT2G01900, ABCB9, AT2G15340, AT5G60090, AT3G61680, AT5G28410, AT5G01010, PSF1, AT1G16550, KAN3, AT1G47570, AT2G33760, AT4G30250, EPS1, AT1G31870, AT2G19150, OXP1, AT2G40400, AT1G50590, EMB3142, AT4G09700, PEX4, AT1G69060, AT1G56050, ROPGEF10,
AT4G34300, SEP1, AT2G14830, AT5G22550, AT1G50650, AT1G50040, HMG2, AT5G66816, AT2G29430, AT1G30280, AT1G35970, BON3, AT1G47410, AT1G53120, AT1G29850, GPAT1, AT5G32400, KINESIN-12B, LSH3, AT5G35603, AT5G35540, AT2G41790, ATB BETA, AT4G17453, PRSL1,
CDL1, AT1G35170, RFC1, AT4G12290, AT5G53730, MAC5B, ASL1, AT2G16340, AT4G08054, AT3G54680, AT4G16490, AT3G19430, AT3G46880, tny, AT5G27095, TUA4, RGP5, AT2G45090, APC2, AT1G56270, AT3G60680, AT1G20823, AT1G50190, LHCB2.2, PAP3,
ACS9, AT3G13686, STY2, OBF5, AT1G51120, AT2G33890, AT2G02440, CRS1, RAB28, MIOX2, AT5G20045, MES10, DFL2, AT1G55210, AT5G26622, AT2G38995, AT5G66840, NDB3, AT1G05290, AT1G23880, FP3, AT4G16162, AT1G24212, AT3G15640, AT2G14110,
U11/U12-31K, NRAMP6, AT2G30940, FER, AT5G20060, GRF6, LDA, FDM1, AT2G20453, ADT5, BAM3, AT1G42470, AT5G56120, ABCG34, AT1G49260, KCS12, AT2G06960, AT2G11983, AT4G10190, AT1G65486, ALDH3F1, AT1G35435, AT3G30778, AT1G32049, BS1,
AT4G31490, RLP50, ETFQO, ULI3, AT2G04036, AT4G16105, AGL24, AT5G03660, CSLG3, RBP47B, AT1G19040, AT1G49832, PLL1, AT1G65990, NTRA, SDG37, ARGAH1, AT3G16180, HAM1, NRT1.8, AT2G24791, SLAH1, CYCD2;1, MAC3B, AT3G54290,
AT1G74470, MEE65, AT2G25330, TIP1, AT3G04715, AT5G38197, CYP71A13, AT5G56070, AT5G30247, AT4G22050, AT2G04622, SUVR5, AT3G48030, AT1G35770, AT5G37470, LHT2, AGO10, WDR5a, AT1G28002, CCH, AT5G46645, AT2G39950, AT3G18773, KCS13, AT1G16320,
AT5G42150, AT3G14670, AT1G14500, SSP4b, AT5G35118, SCPL11, AT5G19165, AT1G47780, AT5G32630, AT5G10040, AT2G11450, AT3G06780, AT1G07860, AT5G12085, AS2, AT1G68440, MIR159a, PUB39, IAA8, NAC060, GIK, AT5G08720, CRK, AT2G47680, AT1G52440,
AT1G32390, AT1G30757, SHN2, SAM-2, PUX2, AT5G20640, AT4G28397, AT1G56060, AT3G42180, ARF10, AT5G22120, AT5G07650, AT3G45760, AT5G50840, MIR863, AT5G51310, SUVH3, AT5G22730, AT3G60730, AT5G24610, AT1G53040, AT2G28360, HD2C, AT3G42550, AT2G26440,
CSLA02, AT3G23245, AT2G05950, APL, AT3G18510, AT4G22650, TET7, AT4G23820, AT1G08610, AT3G14360, HPL1, LCR34, ANT, IRT2, UMAMIT45, AT1G67350, EGL3, AT2G28980, BGAL15, AT5G18510, AT1G45688, AT3G42316, AT3G42970, AT1G23450, PIS2,
alpha-ADR, IPT7, AT3G28430, AGL49, AT1G76965, AT5G67488, AT2G15060, AT1G35350, AT4G12735, AT1G22110, AT4G23390, PUP3, AT5G28671, mtACP2, AT3G29790, AT5G22050, AT3G29771, PRA1.B3, AT3G29340, AT3G24465, AT4G04957, TAS3, SEU, MYB122, PPa2,
MPI7, NRPC1, AT3G05190, AT3G58250, AT3G42353, MIR160b, AT3G60980, AT3G48208, AT5G65040, AT5G42530, GRF11, AT2G25409, AT3G29796, AT5G46130, MYB109, AT2G28400, ACR3, AT2G36410, AT5G12240, AT5G30460, SPL2, AT5G25625, LRX3, VPS24.2, AT5G28641,
AT1G67760, AT5G34880, AT2G02370, MYB66, AT5G39090, AT2G06875, CPK32, AT3G10585, AT5G08450, AT5G20840, Hsp70-2, EXPA14, AT4G10490, AT4G28740, ELF4-L4, AT4G35850, MYB110, AT4G24930, AT4G19820, FRA3, AT5G28085, AT3G11490, AT4G14500, CYP79A2, CDKB1;1,
AT1G28700, MYB90, MAKR2, AT2G13710, AT4G04635, AT2G05752, AT4G15120, AT5G38690, AT1G11655, ASL5, AT5G27860, AT1G51350, RL6, MYB93, RKF1, SAG101, NIK2, AT1G79660, AT5G19880, AT2G10970, MS5, EIL2, AT3G10986, AT5G44555, PSRP3/1,
RBOHB, AT5G38212, PAL1, AT3G28153, FASS, AT2G27420, ZIP5, AT5G03000, AT3G25200, AT5G27345, AT5G50170, AT1G24010, AT5G19050, MEE3, AT4G15975, SCPL9, MYB39, AT1G28310, AT5G09340, AT1G05780, ABCB26, AT5G61120, AT5G46620, AT1G14770, PDX2,
EXPA12, AT3G24927, LSH2, AT2G25120, AT4G32130, AT5G34852, AT1G33710, AHL20, AT5G45095, SQD1, SESA2, AT5G66370, AAP3, AT4G18380, AT1G08315, AT1G19115, AT2G18720, HUB1, AT5G02980, SAMTL, MVD1, AT2G14660, AT5G25102, AT4G03635, eIF6A,
AT3G23930, CYP72C1, AT2G31130, AT3G15080, AT1G42700, AT1G52190, AT4G30170, AT5G57625, AT5G46160, HMGB4, AT5G40070, SCRL18, AT1G48720, AT1G42450, AT1G78020, AT3G17190, NATA1, AT4G13575, SAP7, AT3G49560, AT1G61900, AT5G48680, ATCSLB05, AT1G51830, AT5G40570,
AT1G72210, TOPP9, GATA26, AT2G36710, BPM4, AT1G32820, AT2G39000, AT1G22180, AT3G46300, SDG38, ABO3, AT3G47510, TAF12, AT5G41992, FBA5, PnsL1, AT5G22440, SURF1, YUC9, AT5G56452, ATR, AT3G03880, AT3G30456, AT5G57340, AT5G40490,
AT3G51330, AT1G71740, AT4G01090, AT1G78922, GASA3, AT1G51020, AT1G58025, AT1G44478, LOG3, CYP96A7, AT4G36635, AT5G20780, AT2G33720, AT3G12190, IRX1, PSRP2, AT2G44370, AT5G33070, AT5G35950, AT4G38860, AT4G30830, GEK1, AT2G14535, AT2G38840, AT5G09270,
AT3G32389, AT5G26150, mSFC1, AT4G09860, AT3G33157, AT3G22230, TGA9, SK4, EFE, NSH5, ALDH5F1, NAC094, AT5G39471, WOX1, AT5G53930, AT4G11290, AT5G02730, CKS1, AT2G04037, MPK18, PI4K GAMMA 7, AT5G37330, CXE17, BCA3, MBD1,
MYB84, TRFL8, PDCB4, AT4G36590, AT1G69825, TMT3, AT2G23450, XPB2, AT5G55550, AT5G57290, AT4G20320, IDL3, Tic20-IV, AT5G45350, AT3G62010, AT3G45410, MLO4, AT5G65920, AT4G22580, AT1G43680, AT3G23940, FRS1, AT5G49680, AT1G13410, AT3G60060,
AT5G42203, AT3G21810, EC1.2, AT3G30885, AT2G23300, BSK1, UBP8, LSH1, AT2G46780, AT4G15165, AT4G17840, AT3G13670, RBL, KCS16, AT4G21213, AT5G04500, AT5G11600, AT5G66540, WR3, GBF6, AT3G29252, STY8, AT5G03510, AT1G52100, AT3G19550,
AT5G12120, KCS11, PHR1, AT1G62090, LOX5, AT3G61960, MES17, TOR, PHB3, AT2G41810, ARABIDILLO-1, AT3G45630, PUM6, ALPHA-VPE, AT4G25290, BGAL9, MIR172b, AT1G77500, AT2G48020, AT4G31230, AT1G18270, CER1, AT2G39980, BRI1, AT1G56418,
AT1G61850, AT2G36695, SK2, AT2G06940, AT5G53610, AT1G36190, AT5G32628, AT4G34265, LCR35, bZIP70, AT4G14105, AT1G70180, AT1G12320, AT5G26260, NET2B, AT5G62510, MAPKKK5, AT1G32780, NEDD1, ASP4, AT1G67520, AGP12, PAC, AT5G19090, SDG40,
AT1G76610, PHT1;9, AT1G72250, AT1G52695, AT3G29772, AT1G21475, PRK, APG9, AT4G12090, AT5G28465, AT2G15240, AT3G42727, AT2G02960, AT4G04460, AT3G55600, ARI5, AT5G16040, CLPX, AT3G11420, FAR5, AT1G62880, DCP1, TRM13, AT1G43845, SDN1,
AT3G44400, AT4G16830, VPS28-1, AT5G35725, AT2G29010, ATB' ALPHA, MIR168a, FRO8, THI2.1, AT3G28855, AT3G25120, AT5G11850, AT3G60510, RABH1a, AT5G22070, TOM20-3, DRT100, SMC3, AT3G15890, AT3G57990, AT4G24840, AT5G45530, AT3G48205, SAUR15, AT4G29440,
SDR2, LCR81, AT3G23605, KAI2, AT5G24810, IDL1, CBR, AT5G52680, AT3G60690, AT1G24200, ECA3, AT4G20000, PUP7, AT5G37550, KUP7, AT3G07350, AT1G30160, SWEET2, AT2G26970, TAF6B, HSPRO2, AT3G42280, AT4G15160, EDA1, RHA3A,
AT1G68350, AT1G56130, AT5G20950, NRPC2, AT2G04280, WRKY62, AT5G51960, AT1G51355, CHR8, AT1G14630, AT4G25315, BBC1, AT5G56370, SUS6, AT2G06430, AT4G13955, AT5G61620, AT5G37920, AT5G37145, AT4G38052, AT1G02550, LAC8, AT4G18725, SESA5, AT4G07747,
AT5G38930, AT5G22090, DAU2, AT2G02190, PIP2;8, AT2G35200, CSD1, AT4G01860, AT1G67330, AT4G17483, AT5G21960, AT1G50410, AT1G05520, BGLU19, PAB2, AT3G43832, AT2G22420, AT3G42250, HSP81-2, AT5G30495, AT3G16712, AT4G08340, AT4G06648, AT5G38610, AT1G54955,
AT5G10730, GA2OX8, ATMPK8, AT4G29905, AT5G46320, AT1G28060, AT1G33100, SQS2, SDH6, AT5G57730, AT1G42980, AT2G14430, AT5G41774, CAD1, CVL1, HEB2, AT1G77160, AT1G24530, AT3G12860, AT4G28410, AT5G13500, RIN4, FOLB3, AT4G03500, RPS10B,
AT5G23360, AT4G19670, RR14, AT4G02920, AT4G38932, AGB1, RBCS2B, AT5G46730, PRS, AT5G47180, AT5G38650, AT5G60978, AT5G53920, AT1G68280, AT5G12323, AT5G46900, AT3G42240, LCR41, CKL6, AT3G07670, POLGAMMA2, AT5G27410, MTR4, BCP1, RAN4,
BGLU22, AT1G53610, GGT4, AT2G36280, AT2G40390, LNG1, AT1G36927, SERAT2;1, AT4G16748, AT2G06830, AT3G15590, AT1G55400, TBL32, DUF4, AT1G32040, AT1G02260, AT1G62520, AT2G18980, GRF10, AT1G05380, AT2G36320, AT4G05502, AT3G46800, AT3G23660, AGL34,
AT5G56325, AT3G04010, AT3G18950, AT2G21420, AT5G66670, AT3G54790, AT1G33835, AT3G07200, AT2G12780, AT5G38270, AT1G05870, RABA3, AT5G02230, AT5G49138, MEI1, AT1G36070, HK2, SCPL34, AT2G30540, SOB3, AT5G28917, AT5G06060, AT4G13000, AT5G14890, AT1G21327,
AT4G08090, AT1G50050, AT5G03705, AT5G52390, AT1G60420, BGLU24, AT5G45630, ARABIDILLO-2, EXPA23, AT1G79600, AT3G26040, AT1G66245, MUG4, AT5G14140, AT1G49420, AT2G22030, ZIP11, MEE14, LAC11, AT5G32436, AT3G19460, PPX2, AT2G04063, AT3G05320, AT1G70640,
AT2G29710, AT3G59845, AT5G26320, AT1G19500, LEJ1, OXS2, SEC5B, AT5G33415, AT5G39230, AT3G11210, AT5G50780, AT1G21420, CYP78A9, CBF2, AT4G10070, AT3G57030, AT2G15318, HAF01, AT1G35600, AT4G01515, AT4G12545, RECA2, AT2G41730, AT1G10880, AT4G07990,
AT3G48550, AT2G16110, AT2G19250, VPS2.3, AT4G36140, AT2G24760, AT2G14510, ABCB1, AT5G37795, AT4G10210, AT1G60240, AT3G30813, AT5G16360, NF-YA4, BRL2, TRZ1, AT5G49525, AT3G17250, EXO70C2, ORP1A, AT2G43280, AT3G20155, WRKY40, IMB1, AT5G56040,
PTR3, CRK3, AT1G48405, AT3G27835, AT2G07185, AT4G11393, RBCS1A, AT1G64380, GALS2, CER2, AT2G42975, AT2G15170, RHC2A, AT1G47650, AT4G08310, AT5G57535, UBP1A, AT3G25014, HMGB1, AT1G09590, NET1C, FLA7, AT5G17600, EMB3143, SK41,
AT5G23820, AT2G36210, AT1G49560, AT3G28674, AT4G40050, AT5G02870, AT5G65575, AT2G36090, SNRK2.2, AT4G05585, AT2G27630, CRK16, AT1G34042, AT4G19510, CID12, AT4G12340, DUF5, AT3G47680, CRLK1, ZIP7, UMAMIT38, CB5-E, AT5G65180, SK21, AT4G19095,
XPO1B, AT5G06770, ARF22, LAP6, WIP4, KEG, NPC1, AT2G41130, ROF1, AT3G50695, AT1G11090, AT3G62907, AT5G24790, AT5G16350, RBK2, AT5G54145, AT3G57940, AT4G00165, QQT2, AT3G10760, AT1G29770, PHB, AT5G29028, AT1G26190, VCL1

Transcription factor: AT5G60130
